Organism: Mus musculus
Source: ChIP-Atlas target genes
Method: ChIP-seq peaks within 1 kb of the transcription start site, averaged over public experiments; at most 1,000 genes are listed

Genes ranked by mean peak score (1000):
Dohh, Ptcd2, Mrps27, Pip5k1c, Bcl6, Tut7, Psmd12, Wasl, Dynlt2a2, Dynlt2a3, Tcte3, Ermardl1, Fus, Psip1, Bzw1, Ermardl2, Abhd16a, Mob2, Hdac2, Atrnl1, Noct, Dnai4, Mier1, Exoc5, Ap5m1,
Ermard, Smc3, Oxr1, Ppm1l, Mia2, Tex10, Ube2b, Prpf40a, Arl6ip6, Map7d1, Smg7, Abtb1, Ss18, Cadm2, Myl12a, Cmc2, Cenpn, Shprh, Cep41, Slbp, Per2, Ptdss1, Mterf3, Hspe1, Hspd1,
Atg101, Rmnd1, Dcph1, Lrpprc, Spty2d1, Kdm5a, Fkbp3, Tmem260, Raly, Dut, Ndufb1, Cpsf2, Ublcp1, Ube2n, Tbck, Aimp1, Hjurp, A730008H23Rik, Tnrc6a, Tomt, Lamtor1, Sftpb, Ankrd13a, Rhbdd3, Ewsr1,
Polg, Cltc, Ndst2, Cnot6, Abhd18, Zfp219, Hmgxb3, Pih1d2, Nkapd1, Mff, Ctdp1, Akt2, Zfp384, Ubr2, Tsnax, Ccdc85c, Pik3r3, Uros, Bccip, Arih2, Atg12, Ap3s1, Ubr4, Commd5, Tigd5,
Eef1d, Sash1, Taf15, Ap4e1, Btaf1, Septin11, Atxn2l, Myl12b, Tada3, Arpc4, Kmt2a, Iqch, Aagab, Mcl1, Cd164, Fchsd2, Nfat5, Uchl3, Prkci, Vps11, Pnrc1, Nme1, Ago3, Rpn2, Mroh8,
Atf4, Spring1, Rnft2, Tpp2, Mtmr14, Frat1, Galnt10, Rpl32, Zfp335, Phrf1, Lonp2, Nol8, Mterf1a, Cenpp, Cdiptos, Cdipt, Vcf1, Mtnap1, Arfip1, Ap1s2, Abi2, Mettl25, Ccdc59, Klhl18, Kif9,
Oasl1, Zfp518a, Asah1, Nbn, Arih1, Mcm7, Ap4m1, Mterf1b, Yap1, Ddx5, Cep95, Mfsd8, Tcp11l2, Prdm10, Cops8, Prkdc, Mcm4, Lsr, Fam187b, Slc25a32, Dcaf13, Vps26c, Rtf2, Srxn1, Washc1,
Tmem198, Chpf, Slc35a1, Setx, Tpm1, Appl2, Tst, Rrp1, Mpst, Usp34, Lrrc8a, Krt19, Sart3, Iscu, Prdm15, Flcn, Wdr27, 1600012H06Rik, Pcyt1a, Zfp865, Dvl3, Sec14l4, Pfdn4, Dap3, D030056L22Rik,
Gmfb, Gipc1, Ppp4r3b, Rabgap1, Srp19, Mat2a, Hnrnpa2b1, Cbx3, Lamtor3, Sde2, Ttc13, Arv1, Prepl, Camkmt, Rpl37, Taf11, Gabpb1, Dlst, Fbxw2, Ap1m1, Nectin2, Calm3, Mrps35, Arl2, Pofut2,
Riok1, Cage1, Hnrnpd, Zfand3, Zer1, Wrap53, Trp53, Frat2, Rac1, Arpc2, Nudcd3, Pank3, Zzz3, Rassf1, Actl6a, Nol10, Nsun6, Arl5b, Spata33, Ska3, Mrpl57, Chmp1a, Golga5, Nfkbiz, Anks1,
Cfap20, Eed, Atxn2, Ube2v1, Rita1, Ddx54, Lmbrd1, Fbxo22, Psma6, Senp1, Pfkm, Daxx, Kifc1, Tasor2, Neurl4, 2810408A11Rik, Dnajb1, Timmdc1, Kansl2, Sf3b1, Oga, Wdr45b, Prpf19, Utp3, Rps14,
Prkacb, Usp4, Etf1, Trnau1ap, Spred1, Arhgef7, Dnajc1, Oxnad1, Nfe2l2, Dph3, Dnaja1, Tstd2, Ncbp1, Zfp623, Sspn, Pigm, Mrpl39, Aaas, Dusp6, Tbccd1, Dnajb11, Tbpl1, Hps5, Gtf2h1, Diaph1,
Hlcs, Rpia, Sf3b2, Adrm1, Tcf3, Zfp24, Gar1, Eif2s1, Atp6v1d, Mdfic, Otud7b, Ate1, Txndc17, 4933427D14Rik, Ssrp1, Seh1l, Hinfp, Tm9sf2, Ubfd1, Kat5, Ears2, Cops7a, Pramel12, Ankrd12, Morc3,
Erlin2, Vamp3, Slc7a6, Rsph3a, Lmnb1, Akirin1, Cep63, Anapc13, Hivep1, Ssbp1, Pnpla8, Ulk4, Tspan4, Ndfip2, Mettl23, Sod2, Caap1, Cox20, Trim44, Pcna, Mtmr2, Dgat2, Coq10b, Aurkaip1, Atp13a3,
Csnk1a1, Caprin2, Gspt1, Ythdf3, Fam110a, Tmem39a, Ippk, Cct8, Epc1, Selenow, Gnas, Fam13b, Zc3h18, Ern1, Asmt, Senp7, Mdm4, Endov, Itpkc, Rab5if, Rmnd5a, Cherp, Frmd6, Fndc11, BC005537,
Zfp512b, Sec24a, Sowahc, Septin10, Cct5, Atpsckmt, Fbxo33, Mlycd, Atp6v0c, Ccni, 2010109A12Rik, Prps1l3, Mipol1, Paxip1, Dhx36, Isy1, Zfp668, Zfp646, Rps12, Ppp4c, Them6, Katna1, Rmdn1, Pgs1, Slc35f6,
Sdhaf2, Rraga, Cpsf7, Ccndbp1, Aff1, Akap10, Hemk2, Zbtb45, Epn1, Bcl2l1, Togaram1, Scrib, Klhl28, Fubp3, Samtor, Zbtb9, Wdr37, Cfap54, Ccnl1, Txnl4b, Dhx38, Tmem250, Sec31a, Ttc14, Zfp719,
Cln8, Echdc3, Dcaf15, Ankrd11, Trim41, Syf2, Rbsn, Eif4a3, Mob1b, Odad4, Rps3a1, Mrpl23, Wdr1, Mon1b, Lyset, Moap1, Fkbp1a, Brox, Aida, Nras, Ncdn, Hnrnpa3, AU040320, Slc5a6, Atraid,
Jagn1, Cenpf, Cap1, Eif4e2, Cul2, Yipf3, Rnf216, Polr1c, Dph6, Snd1, Smap2, Pex2, Trim24, Pdcd11, Atp5mk, Vps37c, Ccdc171, Polr2l, Uqcrh, Lrrc41, Kifc5b, Stam2, Srek1, Kifap3, Tmem62,
Ppip5k2, Gin1, Zfp944, Zfp758, U2surp, Sft2d1, Ptpn2, Nf1, Avl9, Dus3l, Slc35e2, Scyl3, Ndc80, Ift88, Limk2, Rpsa, Psen1, Smim14, Tbrg4, Prkag1, Sh3gl1, Mief1, Xpo6, Vps13b, Nudt19,
Pknox1, Mettl6, Eaf1, Asb6, Trim7, Ncapg, Usp3, Tmem41b, Patj, Trip12, Fbxo36, Ccnl2, Zc3h15, Slc30a9, Prkab1, Ostm1, Morc2a, Mef2a, Ttll7, Tnpo3, Ss18l1, Serbp1, Psma7, Exoc1, Nub1,
Actr3, Txnrd2, Comt, Ubald1, Gtf2a1, Naa35, Vta1, Lemd3, Zfp740, Zfp553, Ndufs2, Tmem185b, Hdac1, Rps27l, Pip4k2b, Unc50, Coa5, Surf6, Zfp959, Vti1b, Rplp2, Rab11a, Sfr1, Exosc10, Nelfb,
Atg16l1, Zgpat, Aspscr1, Arfrp1, Adprs, Usp32, Pdpr, Cspp1, Cops5, Clk3, Rnpc3, Ap1b1, Ttll4, Tomm20, Ppt2, Zfp943, Zfp942, Gosr2, Med31, Htra2, 4930563E22Rik, Slc39a13, Rgp1, Gba2, Polr3b,
Lsm5, Ep400, Ube2f, Slain2, F8a, Ciao2b, Nolc1, Atr, 1700065D16Rik, N4bp3, Rps6ka3, Agl, Zfp119a, Ssh2, Ddx24, Chordc1, Por, Pdia3, Frs2, Catsper2, Hyal2, Atad1, Ube3c, Naa60, U2af2,
Zfp787, Septin7, Rfesd, Marchf7, Pyroxd1, Mon2, Gdi2, Snx11, 4930453N24Rik, Umad1, Rpa3, Cnpy3, Tiparp, Zbtb2, Btf3, Srd5a3, Zbtb37, Eif1, Dync2i2, Ptcd3, Polr1a, Ddx20, Stag1, Letmd1, Zranb2,
Proser1, Nol12, Nhlrc3, Aco1, Pold3, Inpp5k, Rad1, Brix1, Orc4, Mbd5, Rbck1, Bcl7b, Aldh4a1, Ttc21a, Ovca2, Gorasp1, Tsga10, Trmt10a, Rnaseh2b, Mttp, Sirt6, Ptpn23, Ddx39b, Ankrd24, Amz2,
Armc9, Ablim1, Pomp, Patl1, Bnip3l, Tomm22, Msantd2, Yipf5, Tmem222, Mapk9, Casp9, Riok3, Ing5, Git2, Mmut, Cyb5r4, Cenpq, Retreg1, Zbtb35, Zbtb34, Foxp2, Mrpl52, Setd6, Kdm4d, Cwc15,
Aldh3a2, Cenpe, Ccnt1, Ncbp2, Ncbp2as2, Usf1, Timm10b, Arfip2, Tuba1c, Ppp3cb, Terf2, Acbd5, Ubac2, Trmt2a, Ranbp1, Kdg4, Madd, Pdik1l, Tasor, Dpp8, Zfp426, Zcwpw2, Phaf1, Azi2, Acvr2a,
Slc30a7, Extl2, Cdk13, Lsg1, Zfp639, Zbtb5, Bcl10, Usp33, Zfp62, Zdhhc13, Srsf7, Med10, Mark3, Mrpl20, Clcn4, Zfp112, Rexo5, Eri2, Ppm1a, Chaf1b, Amn1, Actb, Tbc1d13, Cnot8, Bms1,
Ubr5, Sult2b1, Ccdc97, Fam32a, Edrf1, Polr1g, Xab2, Sp2, Ptpn12, Pet100, Exoc2, Hibch, Rusc2, Hnrnpf, Eogt, Dnttip1, Zfp868, Ube2j2, Rpf2, Insig2, Tln1, Creb3, Rer1, Nup62, Morn1,
Il4i1b, Atf5, Cttn, Zfp619, Srpra, Foxred1, Zfyve27, Tpk1, Eif4g1, Eif5a2, Snrpb, Nup35, Il17ra, Secisbp2, Zbtb17, Tcp1, Snrpe, Mrpl18, Bcdin3d, Pik3ca, Afg1l, Tssk6, Phkb, Ndufa13, Itfg1,
Cldn7, Arl8b, Tprkb, Nat8f1, Ciz1, Zfp687, Selenoo, Crk, Ppp1r15b, Gle1, Clpp, Urb1, Exosc6, Nudc, Ercc1, Smndc1, Ppat, Plaa, Paics, Orc5, Myl6b, Ercc6l2, Zswim8, Tmed7, Rdh14,
Eif1a, Setd5, Nectin3, Ddost, Tpgs1, Sart1, Setdb1, Sbno2, Ccnq, Rnasek, Mfsd6l, Cyb5r3, Crb3, Ttf1, Reps1, Ppp3r1, Eif4a1, Mettl25b, Kif5b, Isg20l2, Ifnar1, Adipor1, Rsph3b, Ppih, Anapc11,
Alyref, Cacybp, Wipi2, Meiob, Mob4, Fbxl21, Tjp2, Pkia, Gtf3c2, Washc4, Chmp5, Bag1, Tpt1, Sco1, Rchy1, Adprm, Fem1b, Thrap3, Gtf2ird2, Cdc34, Rpl30, Dguok, Zfp398, Lsm1, Bag4,
Thap7, Pkmyt1, Pierce2, Ccpg1, Suds3, Zdhhc7, Iba57, Slc35a5, Atg3, Trpm7, Arhgef1, Snrpc, Ski, Ggcx, Ythdf2, Rpf1, Gnb2, Top3b, Acbd3, Hat1, Asb1, Nup58, Pde12, Ptrhd1, Mpzl3,
Kdm3a, Cenpo, Hyou1, Cstf3, Cep135, Atp13a1, Zkscan8, Phb2, Lrwd1, Emg1, Alkbh4, Zfp3, Uba6, Taf3, Fbxw11, Birc6, Ark2n, Snrpd1, Rab11fip1, Eif3b, Dnmt1, Trim68, Thumpd3, Pafah1b2, Kmt5b,
Cwc22, Zcchc3, Tigd2, 6820408C15Rik, Usp8, Trp53rkb, Rpl11, Rnf168, Fbxl14, Bbs2, Asxl1, Cdt1, Bmp2k, Mios, Arpc5l, Rab7, Fam110c, Gorasp2, Chchd5, Chmp3, Sfi1, Rab14, Puf60, Lsm2, Kctd5,
Vhl, Dffb, Cep104, Ppp1r16a, Mlf2, Bcl2l13, Ap3b1, Zfp322a, Rfk, Cdk7, Usp19, Mrps16, Pdss1, Rom1, Eml3, Pigw, Myo19, Itgb1, Cnot10, Zfp408, Sfpq, Golga1, Zkscan3, Npm3, Cenps,
Tuft1, Sf3b4, Rgl2, Elf2, Fbxw7, Ybx1, Fam227a, Cops3, Cby1, Clptm1l, Atxn7l3b, Crebzf, Atp8a1, Vars1, Slc25a5, D17H6S56E-5, Mdm2, Atg16l2, Ubl7, Taok3, Scand1, Cnbd2, Slc25a46, Mrpl58, H2aj,
Bbln, Tmem138, Thoc3, Rmnd5b, Cyb561a3, Rrn3, Ddit3, Pip4k2c, Nphp4, Mapre1, Kcnab2, Ttc17, Tasp1, Tbk1, Mms22l, Trmt112, Prdx5, Arfgap1, Sptlc2, Shoc2, Sf3a1, Ccdc157, Bbip1, Anapc4, Smim20

Factor: Etv5 (ets variant 5)
